abnormal attachment of mitotic spindle microtubules to kinetochore
Schizosaccharomyces pombe, PomBase single-locus phenotype annotations

A cellular process phenotype in which the physical attachment of sister chromatids to mitotic spindle microtubules is abnormal.

Identifier: FYPO:0004213
Synonyms: abnormal attachment of mitotic spindle microtubules to kinetochore during vegetative growth; abnormal attachment of spindle microtubules to kinetochore during mitosis
Parent terms: is a abnormal attachment of spindle microtubules to kinetochore; is a abnormal cellular process during vegetative growth; is a abnormal mitotic cell cycle process
Child terms with annotated genes: syntelic kinetochore attachment during mitosis (1); merotelic kinetochore attachment during mitosis (2); meroterically attached lagging mitotic chromosomes (7); increased number of unattached kinetochores (4)

Genes whose perturbation gives this phenotype (4):
- cnp20 (centromere receptor protein cnp20): cnp20-ts1 (unknown, Not assayed or wild type, microscopy) PMID:19758558
- ndc80 (protein Ndc80): ndc80delta400-476 (partial_amino_acid_deletion, Not assayed or wild type, Other) PMID:21256022; ndc80-21 (amino_acid_mutation, Not assayed or wild type, microscopy) PMID:21256022; ndc80delta371-476 (partial_amino_acid_deletion, Not assayed or wild type, Other) PMID:21256022; 1 more
- nup132 (nucleoporin, WD repeat Nup132): nup132delta (deletion, microscopy) PMID:26483559
- pdk1 (serine/threonine protein kinase Ppk21/Pdk1): pdk1delta (deletion, microscopy) PMID:15857958

Further genes annotated to more specific terms (12):
ark1, bir1, cdc13, clr4, csm1, dhc1, hrk1, nda3, pds5, peg1, rad21, wee1
